PMC5957051-peerj-06-4686-s004.txt--ELF1 ELF1
Homo sapiens, Enrichr library Rummagene transcription factors

Study: PMC5957051
Set type: gene sets mined from supplementary tables of open-access papers
Resource: https://rummagene.com/

Genes (76):
- EGR1 (early growth response 1)
- STAT1 (signal transducer and activator of transcription 1)
- JUND (JunD proto-oncogene, AP-1 transcription factor subunit)
- SPI1 (Spi-1 proto-oncogene)
- BRF1 (BRF1 general transcription factor IIIB subunit)
- RFX5 (regulatory factor X5)
- ELK4 (ETS transcription factor ELK4)
- YY1 (YY1 transcription factor)
- ZNF281 (zinc finger protein 281)
- TFAP2C (transcription factor AP-2 gamma)
- NANOGP8 (Nanog homeobox retrogene P8)
- TCF3 (transcription factor 3)
- REST (RE1 silencing transcription factor)
- PBX3 (PBX homeobox 3)
- ZEB1 (zinc finger E-box binding homeobox 1)
- NR3C1 (nuclear receptor subfamily 3 group C member 1)
- GABPA (GA binding protein transcription factor subunit alpha)
- GATA3 (GATA binding protein 3)
- TCF7L2 (transcription factor 7 like 2)
- SREBF1 (sterol regulatory element binding transcription factor 1)
- BATF (basic leucine zipper ATF-like transcription factor)
- NR4A1 (nuclear receptor subfamily 4 group A member 1)
- GATA1 (GATA binding protein 1)
- TBP (TATA-box binding protein)
- ESR1 (estrogen receptor 1)
- NFYB (nuclear transcription factor Y subunit beta)
- NANOGP1 (Nanog homeobox pseudogene 1)
- NFYA (nuclear transcription factor Y subunit alpha)
- POU5F1 (POU class 5 homeobox 1)
- STAT5A (signal transducer and activator of transcription 5A)
- ZNF217 (zinc finger protein 217)
- TEAD1 (TEA domain transcription factor 1)
- BARHL2 (BarH like homeobox 2)
- TFAP2A (transcription factor AP-2 alpha)
- CTCF (CCCTC-binding factor)
- IRF4 (interferon regulatory factor 4)
- ZBTB33 (zinc finger and BTB domain containing 33)
- NRF1 (nuclear respiratory factor 1)
- SRF (serum response factor)
- MAZ (MYC associated zinc finger protein)
- E2F1 (E2F transcription factor 1)
- ZNF263 (zinc finger protein 263)
- ELK1 (ETS transcription factor ELK1)
- BDP1 (BDP1 general transcription factor IIIB subunit)
- HSF1 (heat shock transcription factor 1)
- FOSL1 (FOS like 1, AP-1 transcription factor subunit)
- PAX5 (paired box 5)
- BHLHE40 (basic helix-loop-helix family member e40)
- GFI1 (growth factor independent 1 transcriptional repressor)
- PRDM1 (PR/SET domain 1)
- TEAD4 (TEA domain transcription factor 4)
- ELF1 (E74 like ETS transcription factor 1)
- NFKB1 (nuclear factor kappa B subunit 1)
- POLR3G (RNA polymerase III subunit G)
- GTF3C2 (general transcription factor IIIC subunit 2)
- RXRA (retinoid X receptor alpha)
- E2F4 (E2F transcription factor 4)
- EBF1 (EBF transcription factor 1)
- POU5F1B (POU class 5 homeobox 1B)
- NR2C2 (nuclear receptor subfamily 2 group C member 2)
- MAX (MYC associated transcriptional regulator X)
- RUNX3 (RUNX family transcription factor 3)
- NANOG (Nanog homeobox)
- CEBPB (CCAAT enhancer binding protein beta)
- ZNF143 (zinc finger protein 143)
- FOSL2 (FOS like 2, AP-1 transcription factor subunit)
- JUN (Jun proto-oncogene, AP-1 transcription factor subunit)
- USF1 (upstream transcription factor 1)
- TAL1 (TAL bHLH transcription factor 1, erythroid differentiation factor)
- MAFF (MAF bZIP transcription factor F)
- ESRRA (estrogen related receptor alpha)
- SP1 (Sp1 transcription factor)
- USF2 (upstream transcription factor 2, c-fos interacting)
- SOX2 (SRY-box transcription factor 2)
- TCF12 (transcription factor 12)
- ETS1 (ETS proto-oncogene 1, transcription factor)
